# Spasticity, CTCAE

Organism: Homo sapiens
Source: DisGeNET, curated associations
Class: Finding

Associated genes (4):
- EIF2B5 (eukaryotic translation initiation factor 2B subunit epsilon): score 0.40; GENOMICS_ENGLAND; 1 papers
- PQBP1 (polyglutamine binding protein 1): score 0.40; GENOMICS_ENGLAND; 1 papers
- ACTL6B (actin like 6B): score 0.40; GENOMICS_ENGLAND; 1 papers
- SPAST (spastin): score 0.30; GENOMICS_ENGLAND; 1 papers

UMLS: C4553743
